calcium-dependent phospholipid binding (GO:0005544)
Caenorhabditis elegans, WormEnrichr library Coexpression Predicted GO Molecular Function 2018

Set type: genes predicted for the term from their co-expression with genes already linked to it

Genes (200):
aat-5, abts-3, acr-19, acr-2, acr-5, aex-3, aex-6, amt-2, amt-3, arrd-17, avr-14, avr-15, C01C4.3, cal-2, cal-4, camt-1, capa-1, cat-1, ccb-1, cest-19, cha-1, che-7, cho-1, cka-2, ckk-1,
ckr-2, clip-1, cmk-1, cpna-4, cpna-5, daf-37, daf-38, dat-1, deg-3, dgk-1, dkf-2, dop-1, dop-2, dop-3, dop-5, dop-6, dyn-1, eat-4, egl-2, egl-21, egl-23, egl-3, egl-36, egl-47, exp-2,
F10E7.9, F21D12.3, F43C9.2, flp-1, flp-11, flp-13, flp-18, flp-22, flp-7, flp-9, gar-1, gar-2, gbb-1, gbb-2, glc-3, glr-3, glr-5, gnrr-4, gpa-14, gpa-2, gpa-3, gpa-7, gpcp-1, H10E21.5, hif-1,
ida-1, inx-1, irk-1, irk-3, jnk-1, K03A1.4, K11H12.9, kcc-2, kcnl-1, kcnl-2, kcnl-3, kcnl-4, kin-2, klp-4, klu-1, klu-2, kvs-1, kvs-2, kvs-3, lgc-10, lgc-30, lgc-37, lgc-38, lgc-39, lgc-41,
lgc-46, lgc-50, lgc-56, lgc-57, lgc-58, lron-14, M03C11.1, marc-5, mec-1, mec-4, mec-7, mef-2, mgl-2, mgl-3, mod-1, mps-1, nac-3, ncx-4, nhr-6, nmr-1, npr-1, npr-16, npr-17, npr-18, npr-27,
npr-28, npr-3, npr-4, odr-10, odr-3, pde-1, pde-4, pdfr-1, pitp-1, pkc-1, plc-1, ptl-1, rab-3, rab-37, saeg-1, sbt-1, scd-2, seb-3, ser-2, ser-3, ser-4, ser-7, shk-1, shl-1, shw-1,
slo-2, snt-1, snt-3, snt-4, snt-5, snt-7, sod-4, sta-1, sulp-1, syd-1, T04C9.1, tag-180, tax-6, tba-5, tbc-16, tbc-8, tig-2, tmc-1, tom-1, tpa-1, trk-1, trp-1, trp-2, twk-17, twk-29,
twk-43, twk-7, twnk-1, tyra-2, tyra-3, ubc-17, ubc-21, unc-10, unc-103, unc-104, unc-13, unc-14, unc-18, unc-2, unc-25, unc-31, unc-36, unc-43, unc-47, unc-49, unc-58, unc-7, unc-77, unc-80, unc-9
